Relations of Homo sapiens ST3GAL5 in MSigDB transcription factor motif sets, through Pathway Commons

ST3GAL5 has its expression controlled by E2F1; ESRRA; GTF3A; MEIS1; MYOD1; MYOG; POU1F1; SF1; SP1; TCF3.